spermatogenic failure 85
Mus musculus, Alliance of Genome Resources disease annotations

A spermatogenic failure characterized by globozoospermia and reduced progressive motility that has material basis in homozygous mutation in the SPACA1 gene on chromosome 6q15.

Identifier: DOID:0070584
Synonyms: SPGF85
Parent terms: is a autosomal recessive disease; is a male infertility due to globozoospermia
Evidence codes: IEA electronic annotation

Associated genes (1):
- Spaca1 (sperm acrosome associated 1): implicated via orthology, IEA based on SPACA1 (Hsa)
